Curated Gene Ontology annotations of one organism
Evidence codes: ISS sequence or structural similarity

mitochondrial inner membrane (cellular component, GO:0005743)
- MT-CYB (Cytochrome b): located in, ISS

Organism: Chilabothrus monensis
